ribosomal protein S6 kinase activity
Sus scrofa, Gene Ontology annotations

Catalysis of the reaction: ribosomal protein S6 + ATP = ribosomal protein S6 phosphate + ATP.

Identifier: GO:0004711
Parent terms: is a protein serine/threonine kinase activity
Aspect: molecular function
Evidence codes: IBA biological aspect of ancestor; IEA electronic annotation

Genes annotated directly (2):
- RPS6KA6 (ribosomal protein S6 kinase A6): enables, IBA
- RPS6KA2 (ribosomal protein S6 kinase A2): enables, IEA; IBA
